Organism: Saccharomyces cerevisiae S288C
Source: Gene Ontology annotations
Aspect: cellular component
Evidence codes: IPI physical interaction

Genes annotated directly (3):
- BEM1 (phosphatidylinositol-3-phosphate-binding protein BEM1): part of, IPI PMID:11113154
- CLA4 (serine/threonine protein kinase CLA4): part of, IPI PMID:11113154
- CDC24 (Rho family guanine nucleotide exchange factor CDC24): part of, IPI PMID:11113154

GO term: PAR polarity complex
A protein kinase complex that is required for the establishment of a cell polarity axis during the cell division cycle. Binds directly to activated CDC42 GTPase and is required for orchestrating a cellular gradient of CDC42. In S. cerevisiae components are: BEM1, CDC24 and CLA4; from worms to vertebrates it contains a PAR6 protein, PAR3 protein and an atypical PKC.
Identifier: GO:0120157
Synonyms: apical polarity complex
Parent terms: is a serine/threonine protein kinase complex
